Miller-Dieker syndrome
Homo sapiens, Enrichr library Rare Diseases AutoRIF ARCHS4 Predictions

Set type: genes associated with a disease
Resource: https://amp.pharm.mssm.edu/geneshot/

Genes (200):
YLPM1, TNPO2, SMARCA4, TAOK2, BTBD2, PTOV1, MCM3AP, ATXN2L, PTPN23, NLGN2, TRIO, CREBBP, ATXN7L3, MICAL3, CHERP, RAI1, APP, AFF4, HERC2, ULK1, SREBF2, HECTD4, LSM14B, NACC2, POM121,
SMARCC2, NACC1, STRN4, USP22, UPF1, DAB2IP, ARHGAP21, PAFAH1B1, NEURL4, GBF1, RANGAP1, USP19, CPSF7, RPTOR, SYNGAP1, FBRSL1, CTIF, ZC3H7B, REXO1, HCFC1, NPLOC4, PRR12, ARHGEF11, ZBTB12, GTF3C1,
SPTAN1, MAML1, DCTN1, PLCG1, GPR107, MAPK8IP3, DYNC1H1, ZNF592, ERF, ACIN1, FBXL19, AP3D1, GATAD2A, KIF1C, BAG6, MTA1, LARP1, CHD4, RP11-958N24.1, U2AF2, DIDO1, CIC, SMG5, ANKRD11, PRKACA,
SPTBN1, NOP9, AGAP1, PPP1R12C, MAP4K4, EP400, TNRC18, KDM4B, PHRF1, ARHGAP35, ARHGAP33, MAP7D1, NCOR2, PRRC2B, PPP3R1, ABL1, KMT2B, PRPF8, SGSM2, ADGRL1, EEF2, CHD3, INTS1, SCRIB, DVL3,
PKD1P1, DNM2, WDTC1, PTMS, PLXNA1, KHSRP, KDM5C, ILF3, MEGF8, SKI, LLGL1, INPPL1, GIT1, TBC1D9B, HIRA, B4GALNT4, DYNLL2, LENG8, FAM168A, FAM168B, MLLT1, HNRNPL, SIN3B, TCF20, GTF2I,
AKT1, MGRN1, GDI1, SCAF1, SMARCD1, HUWE1, DCAF15, KIF1B, CTB-50L17.10, PHF2, UBA1, YWHAG, TRIM28, SEC16A, SBF1, BCAR1, MINK1, MPRIP, PTPN11, RALGDS, ADD1, NSD2, PTPRS, AP2B1, POLR2A,
SRRM2, PIP5K1C, UBR4, PRRC2A, WNK1, ZNF865, INCENP, ACAP3, CDC42BPB, RERE, CARM1, GNB1, CSNK1G2, MAP4, PBX2, SF1, BCL9L, PKD1, ZSWIM8, LMNB2, NFE2L1, DCHS1, SYMPK, KLC2, PPP1R9B,
ANAPC2, NDST1, CNOT3, GSK3A, NCKAP5L, EIF4G1, TRRAP, PACS2, GCN1, CCAR2, EXOC7, RNF40, CSNK1E, ATP2A2, ANKRD52, SRCAP, SUPT6H, UBTF, CABIN1, ATN1, MTCL2, HTT, DDX17, HNRNPUL1, NUMA1
